Organism: Homo sapiens
Source: Harmonizome dataset NURSA Protein Complexes
Set type: protein complex
Association: protein-protein complex associations by identification of protein in complex recovered using IP-MS
Measurement: protein complex by immuno-precipitation followed by mass spectrometry

Genes (178):
ACTB ACTBL2 ACTC1 ACTL6A ANXA2 AQR ATP6V1G1 BAG2 BCAS2 CALML5 CAND1 CCAR2 CDC5L CMAS CRNKL1 CWC15 DDB1 DDX17 DDX21 DDX39A DDX3X DDX5 DDX50 DHX15 DHX35
DHX9 DIDO1 DKC1 DLAT DLD DSP DYNC1H1 EBNA1BP2 EEF1A1 EEF1A2 EFTUD2 EIF4A2 EIF4A3 EPRS1 EXOSC10 EXOSC6 EXOSC7 EXOSC9 FEN1 FHL3 GAPDH GAR1 GCN1 GLTP GTF2I
GTF3C4 H1-1 H1-3 HCFC1 HDAC2 HNRNPA1 HNRNPC HNRNPF HNRNPH2 HNRNPK HNRNPM HNRNPR HNRNPU HSP90AA1 HSP90AB1 HSP90B1 HSPA1B HSPA1L HSPA4L HSPA5 HSPA6 HSPA8 HSPA9 HSPB1 HSPD1
HSPH1 ILF2 IQGAP1 ISY1 KHDRBS1 KIF23 LAS1L LDHA LMNA LRRC10 MARS1 MATR3 MDC1 MKI67 NAT10 NONO NPM1 NUCLEOLIN NUMA1 PBRM1 PCBP1 PCBP2 PCMTD1 PDHX PLRG1
POLR1C POLR1E POP1 PPIE PPIL1 PPP1CB PRPF19 PRPF8 PUF60 PUS1 RANBP2 RBM39 RBMXL1 RCN1 RFC1 RFC2 RFC3 RFC4 RFC5 RIF1 RPL10A RPL11 RPL12 RPL13 RPL14
RPL18 RPL19 RPL7 RPL7A RPL8 RPLP0 RPS3 RPS4X RPS4Y1 RPS6 RPS6KA2 RPS7 RPS9 RUVBL1 RUVBL2 S100A9 SAAL1 SFPQ SMARCA4 SMARCB1 SMARCC2 SMC1A SNRNP200 SNRPB2 SNRPN
SNW1 SPOUT1 SRP14 SYF2 TAF6 TARDBP TBC1D5 TBL1XR1 TBL3 TCOF1 TFIP11 TNPO1 TOP1 TOP2A TOP2B TRIM28 TUBA1B TUBA3E TUBB TUBB4B TUBB6 U2AF1 U2AF2 UBE2Z VIM
XAB2 YWHAB ZBTB43

Gene set: BL2750 (SNW1)
